Organism: Homo sapiens
Source: Enrichr library Rare Diseases AutoRIF Gene Lists
Set type: genes associated with a disease
Resource: https://amp.pharm.mssm.edu/geneshot/

Genes (66):
ADO, AIDA, AIRE, AP2S1, AQP2, ARC, BSND, CA1, CA2, CARS1, CASR, CLC, CLCN7, CLDN14, CRH, CYP24A1, ECD, ENDOU, FAM111A, FGF23, FXYD2, GATA3, GCM2, GNA11, GNAS,
GPRC6A, HNF4A, HP, INS, KIT, LAMP1, MAPDA, MARCO, MEN1, MYC, NPS, PDGFRB, PKD2, PKHD1, PTGS2, PTH, PTHLH, RET, RHO, SLC12A3, SLC26A3, SLC34A1, SOX3, STIM1, STX16,
TBCE, TBX1, TGFBI, TPO, TRPC1, TRPC3, TRPC6, TRPM3, TRPM6, TRPM7, TRPV1, TRPV4, TRPV5, VDR, VIP, VIT

Set: Hypocalcemia autosomal dominant
